Fluoxetine
Homo sapiens, Enrichr library IDG Drug Targets 2022

Set type: protein targets of a drug or compound
Resource: https://drugcentral.org/

Genes (34):
- ACHE (acetylcholinesterase (Yt blood group))
- ADRA1A (adrenoceptor alpha 1A)
- ADRA1B (adrenoceptor alpha 1B)
- ADRA1D (adrenoceptor alpha 1D)
- ADRA2A (adrenoceptor alpha 2A)
- ADRA2B (adrenoceptor alpha 2B)
- ADRA2C (adrenoceptor alpha 2C)
- ADRB1 (adrenoceptor beta 1)
- CHRM1 (cholinergic receptor muscarinic 1)
- CHRM2 (cholinergic receptor muscarinic 2)
- CHRM3 (cholinergic receptor muscarinic 3)
- CHRM4 (cholinergic receptor muscarinic 4)
- CHRM5 (cholinergic receptor muscarinic 5)
- CYP2D6 (cytochrome P450 family 2 subfamily D member 6 (gene/pseudogene))
- DRD3 (dopamine receptor D3)
- HRH1 (histamine receptor H1)
- HRH3 (histamine receptor H3)
- HTR1A (5-hydroxytryptamine receptor 1A)
- HTR1B (5-hydroxytryptamine receptor 1B)
- HTR1D (5-hydroxytryptamine receptor 1D)
- HTR1F (5-hydroxytryptamine receptor 1F)
- HTR2A (5-hydroxytryptamine receptor 2A)
- HTR2B (5-hydroxytryptamine receptor 2B)
- HTR2C (5-hydroxytryptamine receptor 2C)
- HTR6 (5-hydroxytryptamine receptor 6)
- KCNC1 (potassium voltage-gated channel subfamily C member 1)
- KCNH2 (potassium voltage-gated channel subfamily H member 2)
- KCNJ6 (potassium inwardly rectifying channel subfamily J member 6)
- KCNK2 (potassium two pore domain channel subfamily K member 2)
- SIGMAR1 (sigma receptor chaperone 1)
- SLC29A4 (solute carrier family 29 member 4)
- SLC6A2 (solute carrier family 6 member 2)
- SLC6A3 (solute carrier family 6 member 3)
- SLC6A4 (solute carrier family 6 member 4)
